Organism: Homo sapiens
Source: miEAA, miRWalk GO mature

microRNAs (36):
- hsa-miR-130a-3p
- hsa-miR-16-5p
- hsa-miR-1-3p
- hsa-let-7a-5p
- hsa-miR-92a-3p
- hsa-miR-215-5p
- hsa-miR-125b-5p
- hsa-miR-7-5p
- hsa-miR-27b-3p
- hsa-miR-20b-5p
- hsa-miR-19b-1-5p
- hsa-miR-193b-3p
- hsa-miR-26a-5p
- hsa-miR-21-5p
- hsa-miR-18a-5p
- hsa-miR-346
- hsa-miR-15b-5p
- hsa-miR-31-5p
- hsa-miR-342-5p
- hsa-miR-141-3p
- hsa-miR-330-3p
- hsa-miR-30a-5p
- hsa-miR-30c-5p
- hsa-miR-192-5p
- hsa-miR-138-5p
- hsa-miR-130b-3p
- hsa-miR-100-5p
- hsa-miR-124-3p
- hsa-miR-375-3p
- hsa-miR-155-5p
- hsa-miR-26b-5p
- hsa-miR-877-5p
- hsa-miR-30d-5p
- hsa-miR-652-3p
- hsa-miR-335-5p
- hsa-miR-24-3p

microRNA set: GO0009409 response to cold
